# BATF3 (basic leucine zipper ATF-like transcription factor 3) (part 2 of 2)

Organism: Homo sapiens
Source: GTRD 20.06
Method: at least one ChIP-seq meta-cluster of the factor in the promoter, -1000 to +100 bp from the transcription start site

Bound genes, continued:
AC009522.1, LIME1, MOCS3, C1orf74, LINC00917, AP000654.1, SRSF7, ENSG00000216657, TNFRSF11A, CDK17, FCRL6, ESCO1, AC078880.4, SLC16A1, ENSG00000214041, PTCH1, PNRC2, TMEM263, AL627171.1, EPB41L4A, TBPL1, PPATP1, NFX1, RPS4XP16, ENSG00000279086,
BTN3A3, MAPK1, MTSS1, GTPBP3, ENSG00000279427, DENND4A, SNHG35, EGLN2, BRCA1, DEPDC1-AS1, ZNF217, BRWD1, CCNY, GRAMD1C, CAPN2, WDR3, NF1, OCEL1, EEF1A1P34, POC1A, RNU6-218P, TCTN1, HYDIN, ENSG00000258487, ZNHIT1,
ENSG00000279752, RNU6-862P, KRTAP19-7, S100A10, GOT1-DT, ENSG00000249985, STRN4, LOC730338, ABHD12, ENSG00000235944, ADCY4, UBC, ATPAF2, FBLN5, QTRT1, AC073323.1, CDKN2B, VWCE, KIF25, ZNF57, RNU5A-5P, AC073957.1, SFRP4, YY2, OR8D1,
ST3GAL6, ABCA13, MIA3, UHRF2, KPNA1, AL358937.1, RFX8, AC092125.1, KLHL12, RTL3, NRXN3, MCFD2, COQ7, SNORD1B, RPL12P5, STK3, UNC13A, ENSG00000232208, DNAJC17, AC040904.1, ARMC6, RHEX, ADAD1P2, LINC02328, ZEB2,
SEPTIN9-DT, NPY6R, XPNPEP1, STX5-DT, ENSG00000182109, CCDC50, ZBTB11, MIR3681HG, CROCCP1, KIF21A, PLIN1, AC073842.2, ENSG00000267604, ENSG00000278029, CALM2, SNORD115-1, CPT1A, ARMH4, MTND5P30, MYH10, BTD, AC243585.2, LINC01874, ENSG00000274075, AC096920.1,
SCAF1, MT-ATP8, EPB41, DHX35, SERTAD2, GPX3, AP4B1, PCGF6, PYCR1, ENSG00000272645, RNU7-27P, ENSG00000257808, KRTAP1-5, PADI4, ENSG00000249799, CCDC144A, LOC124902923, AC073878.2, ENSG00000252787, AC136475.7, ITGB1, GPR155, ENSG00000225760, OR4K13, RTF1,
CECR2, RPL34P22, PANK3, PALS2, AP001267.4, QPRT, ENSG00000212397, BRAF, ENSG00000167774, ZMYM1, AL157392.3, METTL25B, RPL7AP74, PLB1, VTRNA1-1, ACOXL-AS1, KBTBD7, LINC01827, ENY2, ENSG00000267265, DAPP1, FRRS1L, TMEM260, HECA, TRAJ11,
USP16, ENSG00000223782, LOC105370792, MDGA2, RNU6-943P, ENSG00000236121, RNASE6, ACACA, METTL15, VIM-AS1, RPL23AP79, ENSG00000215515, SREBF1, NEK10, SLC17A1, LARP7, CFAP418, AP001046.1, ZC3H7A, MORN1, ENSG00000234041, SMIM36, SLC41A2, RALGPS1, ENSG00000228134,
AL449266.1, MT-TV, CPPED1, ENSG00000254871, VEGFA, ENSG00000277444, ENSG00000236086, SYNE1, SNORD52, VOPP1, ITGA9-AS1, ENSG00000260828, SMG6, COL9A1, CAMTA1, KDSR, DENND3, CLDND1-AS1, AL121829.2, APBB3, MRPS31P1, ENSG00000248884, ENSG00000254091, RNU6-1024P, ENSG00000250348,
DIS3L2, MCAM, ENSG00000227775, ZNF516-AS1, MYB, ENSG00000258101, MACC1-OT1, LINC01629, ALS2, RNU6-1110P, CREBBP, RN7SL371P, ENSG00000258959, RNF19A, RNU6-833P, RAI14, TCEA2, HYAL3, RNU6-757P, DMBT1L1, TRPM7, SNORA26, PPFIBP1, RNU6ATAC32P, HHIPL2,
GMCL1P2, ZNF462, GNL1, ATP1A4, ENSG00000250815, FBN1, PNKP, TGFBI, ENSG00000224063, POLE3, MUC13, STXBP1, PACS2, LRRC8B, IL21R, CD59, AC004223.2, RNA5SP390, SSUH2, GPNMB, AC004053.1, GTSF1, MAPK14, LIMS1, PHPT1,
CARD8, TNFSF13B, UPF2, RNU6-63P, LOC124901405, RHOH, C5, MZF1, CORIN-AS1, AC145285.6, CAMKMT, HHIP, ABHD13, RPL13A, NTNG1, ARSB, OR2V2, AHNAK, SLC2A2, POLK, LINC02882, CRB1, TMEM154, SCIN, MTND4LP9,
NLRP2, TYRP1, C20orf204, ENSG00000231471, KLF17P2, AC093010.2, DMAC2L, RPL7AP60, SLC33A1, RNU4-73P, DNAJC28, ENSG00000226149, ENSG00000224086, FANCA, CANX, DPY19L1, GALK2, GIMAP8, TRUB1, AIM2, C2orf92, PIDD1, ENSG00000257489, ENSG00000237797, CPB1,
LINC02614, EXOC5, CHMP1B, ENSG00000251148, DDIAS, PALLD, POLM, ENSG00000267194, PGGT1B, PARN, IFI16, ENSG00000279923, ENSG00000279133, SLFN12, SDHAP2, SLC1A5, CCDC28A-AS1, AP000769.2, PDE7B, USP53, METTL25, USP36, COX6B1P7, HNRNPF, HLCS-AS1,
HEXB, ENSG00000232912, ENSG00000243792, OR1F2P, ENSG00000250869, ACSL3, TTC19, ENSG00000268461, HAUS6, CALCOCO2, KIF1A, IKZF3, Z83851.2, ENSG00000258017, SLCO5A1, PANO1, LSM12, CAB39P1, TUFMP1, ENSG00000116957, UBE2I, AP2B1, ENSG00000150526, ABCC11, ATF3,
COMMD1, H2BC15, RELCH, ENSG00000229612, ENSG00000283445, RPL9P25, SMAD6, TNIP2, SPRY4, F7, DANCR, MAPKAPK5P1, ENSG00000227702, SMPD1, CCDC121, MALRD1, LINC01978, SLC1A4, AC002465.1, MIR4757, LRRTM4, SPAG5, LOC102723701, ENSG00000261471, LINC02840,
EIF2B1, ENSG00000231855, DAAM2-AS1, TSKU, SBNO1, ENSG00000229892, LOC102724684, ANO2, CD86, ENSG00000217404, MARCHF7, ENSG00000196205, TMEM44, TBPL2, LINC01318, RPS15AP14, AC068483.1, HIVEP1, RNVU1-14, HAUS5-DT, SNORD1C, EHBP1L1, NCF2, ADAM20, KIF18A,
GET4, ZBED6, SCAF11, TRAPPC5, RAN, EML2, MGAT4EP, AUH, COX6A1, DAGLB, TEAD1, ENSG00000213016, OVOL1-AS1, SWI5, RGMB, ENSG00000279620, LINC00539, MED30, ENSG00000226822, ENSG00000201533, RFFL, MAK, EIF4E, MATCAP2, LAMTOR4,
AC009495.3, PLXNC1, COL4A2, ENSG00000231584, NOC4L, ADD3, ENSG00000268465, FAM234B, SUPT5H, TMEM220, ERN1, IARS2P1, CDKL1, MT-ND6, DTNBP1, PSG7, ENSG00000260498, ENSG00000231743, VPS11, MIR3976, UPP1, MALSU1, CHCHD6, LINC02997, AC026726.1,
ENSG00000251253, MNAT1, ENSG00000234813, GSAP, SRGN, SAMD9, IVD, ANAPC10, ITGB2, AL353803.5, DPP6, AUTS2, COPS2, GNAI2, PUSL1, ENSG00000199420, AC010424.3, LOC101929269, CYP26A1, DOCK5, STARD3NL, SPX, NSUN4, MTND1P2, MIR4276,
TMEM266-AS1, WDR64, AC005884.2, RNY1P1, ENSG00000251489, ENSG00000223546, TESMIN, PDCD7, SLIT3, EGF, DGKI, GARNL3, GUCY1B2, ENSG00000253691, ARNT2, ORMDL1P1, MUC7, ENSG00000283043, TPRG1, RUVBL1, NAALADL2, HGSNAT, SCAMP4, CDK10, ENSG00000270902,
PRLR, ENSG00000259418, IMPDH2, AKR1B15, SNRPF-DT, RNU4-59P, SLC22A4, ENSG00000279779, TIPRL, CLN8, LOC107986281, MAGOHB, AMZ2P1, RN7SKP107, TBC1D14, MAP2K6, AP005131.2, PABIR1, LINC01748, RPSAP74, GART, LOC124900372, AC012506.3, MYEOV, LAMA3,
SLC20A2, UBE2Z, AL136099.1, VIRMA, ENSG00000226860, LHFPL2, MMS19, KBTBD3, AL031123.2, RNF182, NHSL2, AC007497.1, CLTC, CATSPERG, MBD4, COG8, FLNB, PCBP3, EIF3KP3, ENSG00000256083, ENSG00000279271, LOC124900428, AC000123.1, RASAL2, DENND6A,
OR52J2P, DTHD1, PVT1, PFDN6, RNU6-374P, HOXC10, ENSG00000275971, FARP2, RN7SL26P, ENSG00000235734, ASPH, OR51G1, CDC42BPA, CASK, ENSG00000248780, TMX1, AC022509.4, GFAP, SH3TC1, SCFD1, ECE2, ENSG00000226119, DDR2, ENSG00000251195, COPS5,
LOC124900188, FADS3, ZNF235, SNORD19, C1S, ADAM22, TCEANC, PPP2R2A, DTWD1, KLHL2, TRNAU1AP, PRPF8, C4orf33, ZMIZ1, AGPAT5, VPS13D, IL10, AC100861.2, ATG10, COQ10B, ENSG00000212163, LIMK1, ADAM28, NMUR2, STIM1,
XDH, AP003774.1, AP3M2, NRG1-IT3, HLA-DOB, ABCA17P, B4GALT5, RGS1, PIGX, IFIT3, TTC1, NSRP1, MED11, RHOT1, UPP2, MT-TS1, ENSG00000253981, VIRMA-DT, HTR2B, MED7, AC012181.1, ENSG00000242602, IQCF3, ADD2, ENSG00000274356,
AC090572.3, RPLP2, AC012368.1, TRIB3, GTF2H1, IGKV2-4, DPEP1, ENSG00000217825, TMX3, NEK6, POTEF, AL031056.1, MYO16, TMEM179B, RNF139-DT, EEF1A1P23, AC123595.2, TMEM68, GRAMD4, HELZ2, ST7-OT4, RNU6-1196P, MAPK6, FLACC1, ENSG00000281641,
ENSG00000253813, AC092162.2, NADK, ATXN7, ENSG00000283339, LIPT1, ATP2B1, CALCRL, MSRA, LAIR1, RBM33, ENSG00000279010, CRELD1, NCAPG, CDADC1, SPANXN2, CCDC150, LOC105377853, DNAAF1, LINC01366, LINC01694, MORC2, CCDC197, KIAA1191P2, MPDZ,
LOC105379051, ZNF771, TRAV8-2, AL133304.1, LOC124904963, IFNGR2, FST, BACE1, LINC02343, HRH4, MRPL4, MIR6774, RPS20P33, PM20D2, ZNF821, ENSG00000269885, EIF3E, ZNF593, SNORA22B, RNU6-56P, EFCAB5, LOC645405, AC073964.1, NUDCD2, RNVU1-4,
COQ7-DT, ENSG00000229692, LRP10, TAGLN2, PHRF1, DMAC1, COLQ, LINC01348, ERLIN1, RO60, GNGT2, CNIH3, MIR4801, LINC01275, SH2D3C, ACOX3, CPVL-AS1, CCNJL, RPL7P61, ENSG00000202249, TTI1, DDRGK1, RNU6-623P, METTL8, VN1R108P,
SNORD43, XKR6, SEPTIN7P13, GPR84, ZNF683, MYL6B, CDC50A, TM9SF4, AC114956.1, AC008992.1, PPP2R1A, PIEZO2, NKTR, RHEB, LINC02093, LINC01778, PARP4, TOMM22P6, SLC39A12, ZNF687, NEAT1, PAIP1, ENSG00000277752, RBM28, COQ5,
HYOU1-AS1, MDH1, SH2B2, ENSG00000224372, C6orf89, FOSB, HIVEP3, RNA5SP186, RAB30, RNU6-563P, FAAP20, AL118558.3, PROP1, SLCO2B1, TCF4, NFE2L2, MIR186, ENSG00000280285, DOC2B, ENSG00000215720, PROB1, CDH24, LINC03235, S100PBP, SMNP,
CCDC9, RHOBTB3, INO80B-WBP1, ENSG00000251438, ABCD2, GATAD2A, TMPRSS11D, AC092295.1, ENSG00000257097, PNPLA7, LINC03023, AL365295.1, ACVR1, WASHC5, ENSG00000278419, LOC124900460, KHDC1, SGTA, PANK1-AS1, GLT8D2, AC008067.1, PPARGC1A, MIR378D1, IGHV7-34-1, SMAD1-AS2,
EGR2, MYO1F, PLXND1, H2BC14, ENSG00000257119, ARHGEF26, ENSG00000244461, AC090802.1, NTMT2, NR1D2, ENSG00000260219, ENSG00000271779, ING3, ENSG00000251317, MIA2-AS1, LRIG1, ZNF582-DT, PLEC, MIR6083, BNIP3L, SRPRB, ENSG00000271205, MYL6, CHN2, LOC101929268,
NIPA2, UBE4A, COG2, DAB2, MTND2P5, ENSG00000258989, AC079305.1, RRAGC, AC025031.4, TBC1D23, MT-ND4, MTRES1P2, LINC00374, C11orf24, RPL29P29, LINC02579, PDE4B, BUD13, ZSWIM5, LOC124904890, DCTN1, PPHLN1, MON2, TMEM205, HNRNPH1,
RBPJ, ATP1A1-AS1, GPHRA, ENSG00000229119, CFHR4, FBXO48, APOLD1, NUBP2, FAM216A, BBX, FBXO38, ENSG00000214533, MIR147A, LNC-LBCS, RNU6-294P, RNU6-954P, ENSG00000276413, COX7B2, GALNS, SFSWAP, SLC39A11, RNU6-89P, RP9, PLA2G6, MIR4999,
GPR171, YAP1, AC098679.1, ZPBP2, COASY, DLC1, PNPLA1, MAP3K12, LINC02541, WDFY4, ENSG00000151067, ENSG00000120709, AC074029.3, NDRG4, RNF145, LINC00397, MAP1LC3B2, LINC02126, TBC1D4, ENSG00000275001, MT-TR, MIR9-1HG, ALG1L10P, ZNF75A, SH3GLB1,
TAC1, SF1, ENSG00000275502, ENSG00000182230, DGKH, RBM18, SQSTM1, ENSG00000204528, EID1, CLN3, SCYL3, CD55, AL355306.2, APOBEC3B, BFSP2, POLI, EFNA5, ITGA1, ENSG00000230400, SLC15A4, CDK18, LINC01102, NALT1, DPH5-DT, AF123462.1,
ATG7, ENSG00000275919, PPCDC, MYH4, ENSG00000228663, RNU4-55P, RNU6-1211P, CIPC, OR2B7P, FCSK, MBNL1, SLC13A3, DNAJC27-AS1, ENSG00000266906, AJ003147.2, ENSG00000236269, GREM2, AFDN, RAB11FIP5, BIRC6, ENSG00000274823, CDO1, DKK3, RNU5A-3P, RNASEH2A,
C12orf57, ZBED3, PLEK, AC139887.1, ENSG00000229036, CYTOR, FLVCR2, LONRF1, H3C10, LINC02377, TBCK, ZGRF1, SPATA24, ENSG00000233626, H2AC16, AC137834.2, SDHAF3, SUDS3, LINC00466, KBTBD11, LOC105375753, DNAH2, AL365181.4, COA1, CENPH,
SEMA3B, TMOD4, MT-TH, MALAT1, PAX8-AS1, CXADR, ENSG00000255968, GZMH, PRMT7, PEX13, AP003718.1, RNF10, ZMAT1, FRAT1, TMEM147-AS1, MORC3, CACNA1A, AC008507.2, ERMARD, RIN1, MMACHC, ZNF767P, GSG1, APLF, RNA5SP444,
PUM3, MEIOB, GUCD1, THBS4-AS1, LOC124901995, CPM, DUX4L16, ENSG00000213587, LINC01919, VTRNA1-3, ABHD16A, RPL9, ENSG00000235243, RPA3, NIBAN1, ENSG00000255139, DRD2, ADGRG3, TYW1, HTR1D, NECTIN3, AC073389.1, NEUROD6, TRAF3IP3, TLR1,
DNAJB4, PDCD1, ENSG00000255639, ENSG00000225510, RALA, CNN1, LINC00973, PSMB5, CABS1, ENSG00000273904, CSMD2, DHRS4-AS1, ALDH1A2, ENSG00000178636, WEE1, KLRF1, LOC124900453, TGFB1, RPS2P6, PALB2, ENSG00000228076, AC009812.1, RPS15A, CREB5, PLD2,
RNU6-1106P, LINC02954, THBS4, TRAJ12, ENSG00000217801, OTP, LYN, DZANK1, LINC01262, NTRK3, MIPEPP3, ATAD3A, RDH11, CCDC70, SSNA1, LINC02145, ENSG00000251608, ENSG00000197099, ARID1B, CLNK, ITPKA, ENSG00000273269, ENSG00000229182, DLEC1, LINC01960,
FHIT, ZNF43, RNA5SP240, RAB6A, ALG13, GCM1, CHN1, MGAT2, ACTN2, FGF12, ENSG00000273217, NEIL3, B4GALT2, ELOF1, TG, ENSG00000258620, CASP10, TMEM42, UBB, BIRC2, TBC1D9, SDS, NR2C1, ENSG00000233025, LINC02293,
ENSG00000272476, MIR4270, STXBP3, ATPSCKMT, RSU1, ENSG00000245322, RN7SL411P, HSD17B1P1, PRMT3, FAM13C, CST7, APP, FUT3, AL353708.1, PHC3, AL133304.3, NSMCE3, KCNJ16, CTNNAL1, AC092673.1, RN7SL198P, GNS, CFAP99, AC093865.1, ENSG00000273444,
ENSG00000258474, AC013724.1, LINC00184, SAMD3, Y_RNA, ENSG00000156273, TAGAP-AS1, JMJD7, IL10RA, DPYSL5, CYFIP1, WDR46, LOC124902324, PSMC4, ENSG00000226652, DRAM1, S100A4, RBPMS, DCDC1, POLQ, ENSG00000186854, MYC, ENSG00000213778, ELMO1, LTBP1,
CCNI, OCIAD1, ENSG00000256353, ELP3, BRD2, FRYL, NAE1, MRPS30, RNU1-155P, ARHGAP15, ENSG00000243822, ENSG00000270814, DENND1B, MIR6868, AC008280.3, ATP6V1E2, SIAH1, AP000146.1, EFCAB10-AS1, GPAT3, THUMPD3-AS1, FBXO32, AC079171.1, MIR942, GOLGA8M,
HIF1A, MIR4477B, TTC33, LINC02719, RPL27P4, AC010105.1, PDZRN3, ALLC, ENSG00000236172, CPNE9, ENSG00000268575, SKIC8, YARS1, ENSG00000261094, TCF7, MIR128-1, SMYD3, DGKD, MIR7973-1, LINC02124, AKR1C2, ENSG00000226370, CCL18, TMPRSS12, AARSD1,
OR13D2P, C10orf90, HIPK1, DNM2, METRNL, MDH2, LINC01890, NDEL1, TFEB, LINC01613, SMIM12, GPR18, C6orf62, COX7CP3, TMEM97, STX8, LRRCC1, ENSG00000217495, ENSG00000227014, AL161640.1, ARHGAP4, HTR1F, RPL21, LOXL3, BCAS2,
ANAPC2, AC104695.4, LINC01252, LOC124909446, CYP4F8, ENSG00000226510, KLHL24, AC063965.1, ADAMTS7P4, AC005256.1, PCED1B-AS1, IL7R, SETD3, ENSG00000196085, RIIAD1, TSPAN31, NAMPT, PIK3CA, PDAP1, KLHDC4, SOD1, LOC124900197, SNX14, RNA5SP152, AC022001.2,
ENSG00000232879, ENSG00000259467, TARBP2, TNS4, GLUL, GORASP2, LRRC8A, ASAP1, PPIAP30, UMODL1, RNU6-316P, ENSG00000253232, MGME1, MED20, ENSG00000251151, MED12L, CIB3, CAMK2D, ENAM, STK33, MIR1207, SCML2, TMEM8B, MFSD6, UFSP2,
CLIP4, CD163, ENSG00000256837, TMEM117, SGK1, DCAF16, TSTD2, MIR146B, LOC124900529, AHI1, ADAM5, LOC124903418, SEC31A, MAP1LC3B, ENSG00000223908, LOC101928008, OR8J3, MASTL, ENSG00000269243, DEFB129, RN7SL172P, RYR3, SPOCD1, NAT1, MSANTD3,
ENSG00000229642, CAMSAP1, SLC25A12, SNORA62, LINC00710, ENSG00000270413, ENSG00000215296, NEK7, ENSG00000249372, LNPEP, NELFE, EPC2, FAM117A, SIRLNT, SLC7A11, TMC6, WWOX, NUP42, PLCZ1, PSAT1, B3GNT7, FOXN2, LOX, HRH1, SLC38A5,
C1orf141, DOCK9, ZNF335, ENSG00000258052, ERVFRD-1, DDC-AS1, KIFAP3, AL031432.3, SEC11A, GLO1, CHRM3-AS2, DENND2A, HSPBAP1, ENSG00000242727, MASP1, ENSG00000267340, TACC1, TLK2, ENSG00000232486, MIR548AS, OR5F1, MIR3178, OGT, UBALD2, LINC01774,
ENSG00000232909, P3H2, AC103681.2, AP000855.1, RPS29, ENSG00000277602, PKM, EHD4, KRTAP19-3, CC2D2A, ATF6B, ANK2, NARS1, ZNF260, LINC02901, AC026765.2, TSPAN1, MIR6827, FAS, MBP, ENSG00000279344, IKZF4, AL353651.1, PECR, WWTR1,
SMARCAD1-DT, GALNT7, ENSG00000280443, DLEU2, WDR59, MIR4477A, GTF2IRD1P1, CLEC7A, TMEM144, UBE2Q2P2, CTDNEP1, ARMH3, CCDC28A, AC104211.3, URB1, SLC47A1, NDRG1, AC126768.2, RASSF2, LINC00424, SUCLG1, ENSG00000139323, ATP8B4, ZBTB18, CYP2R1,
PSMA1, SNORD114-5, INTU, DHX33, KIAA0930, WARS2-AS1, SC5D, TLN2, RFX1, QPCTL, ENSG00000233396, LCP2, AC092069.1, HMG20A, RAD23B, TNFRSF8, EIF4G3, RNA5SP113, VWA5A, PTP4A2, DDB2, MTND2P7, UQCR11, ENSG00000254433, CALCR,
SP100, HILPDA-AS1, RPS4XP18, PLK2, CCT4, CORO1C, TTC12, ENSG00000279128, GRIN3A, ENSG00000231302, MT-ATP6, LRRC41, SORBS2, VTRNA1-2, HSCB, MIR548M, ENSG00000213785, ENSG00000271711, ENSG00000252284, CPQ, LINC01910, RPL32P23, HAX1, POLG2, AC079298.1,
PRPF38A, KIF3A, RN7SL456P, MED12, LINC00993, ATOSA, AL732292.2, RNF4, DHX36, SEMA4B, CATSPERB, ULBP1, DUSP14, TFDP2, RPL34P18, MIR5583-2, CRK, FEN1, RAD23A, MAMDC2-AS1, ZC3H11A, LINC01878, DNAAF11, ANKRD20A11P, ENSG00000159216,
ENSG00000280211, AL606519.1, ENSG00000259164, MPG, MT-TE, PXT1, RAB5A, ENSG00000280010, SH3RF1, ENSG00000223841, HSPA9, ENSG00000248635, SCAMP3, ENSG00000270691, WFDC3, ENSG00000280166, TENT2, MT-ND4L, MYBPC1, ENSG00000232979, ENSG00000250642, FYN, ENSG00000215900, LOC100130331, SLC25A28,
ENSG00000183122, RPS18, RSRC1, AL157359.1, ENSG00000277188, AL136531.1, AC012615.5, AC104461.1, XPOT, PCSK6, KPNA2, SERPINB8, ENSG00000268742, ATPAF1, SLC6A9, AL161937.1, VAV3-AS1, GPX5, AP005264.4, AC006581.1, XRCC4, DCTPP1, ENSG00000231294, PPP2CA, CEP63,
DHDDS, RNU6-289P, CCDC171, BCAR1, NECAP1, AL391863.2, CCDC88A, AL442067.1, NOL9, AC027682.4, CDKL4, HMGN1P31, LCMT1-AS1, CRLF2, YKT6, CSF1R, GPR107, ANAPC15P2, RCN1, ENSG00000234821, POR, AL049775.2, LINC02106, EIF4G2, CDC123,
LINC02491, MYH9, KNTC1, AGFG2, ENSG00000278862, AC016717.2, DCAF17, SF3B6, GTPBP2, OR6F1, ZEB1, DNAH12, AP001464.1, ENSG00000217805, ASB8, LOC105371734, RPS2P1, RPL26, ETS2, ENSG00000260232, TNRC6A, PDPK1, ARK2N, MIDEAS, ENSG00000283265,
IL1RAP, LINC02509, C22orf31, ARFIP2, PRP4K, CCL3, AC010425.1, TRIP11, DHRS4L2, OSMR, LOC100421775, PITPNA, ADGRV1, RNU6-188P, AC087623.3, ENSG00000214210, ETV5, TRPV2, LOC100421468, ZFAS1, GBP1P1, ENSG00000231335, CDYL, SPOP, ENSG00000251250,
MIR155HG, AP1M2, MIX23, CLEC2D, RPL21P130, SPRED1, LRRK1, RNU6-413P, ENSG00000265118, USP34, ATP6V0D1-DT, ZNF334, GDAP2, MTND1P26, ENSG00000236930, ORC1, PPP2R2D, RSRC2, LOC124902769, MFGE8, NBR1, TMEM14B, HLA-G, SLC4A4, CCDC157,
RBKS, TRAC, MAPKBP1, MIR4434, RABGAP1L, C1RL-AS1, TIMM10B, PABPC4, GRIN2A, CLCC1, SEMA5B, IL23A, SANBR, LINC01980, ALDH1L1-AS2, ENSG00000237722, LOC101927702, KLHDC10, TBC1D25, CHMP4C, TAF1B, MS4A3, AC090164.3, ENSG00000249881, RPL10AP11,
KIF17, EMC1, ENSG00000235035, ACAP3, KLKP1, SLC25A16, AC018557.2, NRDC, NMRAL1, MIR4802, MTND1P8, TNRC6B, AC117386.2, ENSG00000259905, PILRA, BRD10, DUS1L, DCAF8, PTRH2, CACNB1, MTURN, TENM2, ERI1, MAP3K21, RNU7-153P,
SNORA48, CLEC4GP1, SORL1, ENSG00000249623, AC079584.2, EML6, DST, PACSIN2, RAET1M, LINC01851, ZZEF1, ENSG00000255163, MINAR2, NTRK1, KIAA0232, ENSG00000234932, NPBWR1, LINC01943, ENSG00000258754, BATF3, LRTM1, RAB3IP, VAV3, ALKBH1, CYRIB,
UGT2A3, PLEKHG1, CARS1, AL353150.1, ATP2C1, ENSG00000244036, AC022784.6, WDR4, SEL1L3, HLA-DPB1, ENSG00000267653, FAM107B, TOPBP1, DOLK, STK17A, MRM3, RNU6-763P, ATP6V0D1, MGLL, ENSG00000228404, ENSG00000230284, HDLBP, UBE2F-SCLY, CMAHP, ARHGEF10L,
PEX16, ECE1, LINC02518, MTND2P18, COL4A1, OSGIN1, RPL23AP81, GNAO1, POP5, ATP2A2, CPSF6, AL390835.1, EIF3I, TMEM229B, TXNDC12, CCNH, SLC22A11, BCAS3-AS1, ENSG00000217643, HNRNPU, ENSG00000234340, SLC35B3, CEP70, ENSG00000231170, ZNF280D,
HECW2, ENSG00000254979, RBBP8, AC116025.2, SDAD1P1, CELA3B, TEX50, ZDHHC7, BX470209.2, ENSG00000250828, PTPRF, AC015802.4, PLA2G4E-AS1, ENSG00000270858, CTNNA2, KLC1, SERPINF1, CEP250, TRIM40, AC126768.1, TSPOAP1-AS1, ZBTB38, SMCHD1, TUBB2A, ENSG00000231371,
SARNP, TFB1M, SAP18P1, ENSG00000228330, EDEM1, GBP6, ENSG00000251079, EEPD1, LRRC4C, ANKRD11, EGFR, SNHG16, PFKFB2, SAXO5, EPAS1, ZNF839, COL21A1, LOC107986178, PPP1R15B, ENSG00000276520, ZNF568, OSBPL9, SGMS1, AP001496.1, AL121845.4,
ATF7IP, LINC00254, LINC02392, CLN5, KYAT1, EFCAB6, GPT2, PTGR3, ALKBH3-AS1, NISCH, AC093158.1, LIN7C, RNA5SP144, BPNT2P1, ENSG00000229016, ENSG00000258082, UBP1, AC009743.1, AC084346.1, PSMD9, AL034548.1, LGI1, CLK3, OTOGL, SH2D4A,
HP1BP3, CENPK, DNAH17, DEPDC4, WEE2-AS1, OSER1-DT, RNU4-83P, AC084018.2, UBE2H, CALM3, TRAJ10, CCDC18, SLC5A4-AS1, RNU6-259P, AL133445.2, WIPF2, EIF2S2, ENSG00000261761, GIT1, SRI, MIR5700, LOC124900916, ENSG00000278324, AL033384.1, WWC2,
DSN1, ENSG00000270960, YTHDF2, NPNT, ENSG00000267741, TSKU-AS1, CLNS1A, AC116036.2, ARPP19, ENSG00000273155, SLC67A1, ENSG00000258336, LOC100131441, SEPTIN7P1, LINC02274, PCSK7, NT5DC3, PITPNB, DENND4B, RAB3D, DNTTIP1, COQ8B, DUSP7, OGDH, ENSG00000259079,
EFHB, ENSG00000248637, PRKAB1, MCPH1, AL355581.1, ZC2HC1B, MINDY2, ENSG00000206828, AAK1, CMTR1, PCCB, DCAF8-DT, RPS15AP29, SDCBP2-AS1, RNF13, NDUFA9, MTND6P9, C17orf107, ZNF385D, ENSG00000257327, AKAP2, NAV3, LINC01531, RNA5SP191, ATG5,
ENSG00000267708, UBE3C, HIBCH, SULT2B1, ENSG00000254262, PANK4, RPS14P1, EMC10, ENSG00000270422, CLIP1, CCNB1IP1, TMEM161B, ENSG00000229862, WDPCP, TNK2, PRRC2A, ZDHHC4, ENSG00000249755, TRPC4AP, ENSG00000238141, IL12RB1, STAU2, CISD1, HMGB3P22, GNPDA1,
PLRG1, MIR223HG, AL049747.1, LOC440180, MYL6B-AS1, AL121902.1, DPYD-AS1, DCUN1D3, SRCIN1, PDHA1P1, FAM153CP, NINJ2, KRT85, KCNIP1, PLAT, FIRRE, WDR11, SPCS2, RN7SL854P, CEP350, ENSG00000280187, ENSG00000259763, LOC124906348, HSD17B12, NUFIP2,
AL390856.1, ENSG00000256393, CELF3, CALCOCO1, PPP2R5C, MYOM2, AFG2B, AC123768.2, ENSG00000225642, SORBS1, KCTD2, MTRF1L, MACROD2, TNFSF4, ZSCAN5A, HNRNPA2B1, TBC1D16, AC078850.2, ENSG00000278041, SH3BP2, ENSG00000204055, RNU6ATAC40P, C1QTNF7, DOCK7, FERMT2,
MGST3, IL6R, ENSG00000236318, ENSG00000279964, ENSG00000254786, KLHL4, AC091965.4, ATP13A4, BAALC, SPOCK2, ERH, GAS7, VPS37B, CUL3, OSBP, PAM, MRPL50, FN1, ENSG00000256077, RGS22, RPH3A, TRIP4, OR2L2, TMEM67, EPM2A,
CFLAR, CDKAL1, GLIS3, ENSG00000272205, MIA2, IL6R-AS1, YME1L1, HNRNPC, DDX59, AC084036.1, AGPS-DT, AC113146.1, ENSG00000270753, MT-RNR2, VMP1, ST3GAL5, ECM1P2, ENSG00000249253, GREB1L, ASXL3, SESN2, ENSG00000234624, SNORD14, ENSG00000265170, SNORD54,
STXBP5-AS1, UBAC2, CD99L2, RN7SL134P, CABCOCO1, ENSG00000276514, LINC01679, NPAT, RNU6-477P, RPL12P43, MIR346, LGMN, ELL, N4BP2L1, COL1A2, ASB9, RNU6-1148P, NDUFS3, SIGLECL1, SNORD114-7, KCNC3, AC068397.1, RPL17P30, AC020658.3, LOC105379230,
AC074286.1, SHC4, MTND4P24, ENSG00000279489, MIR592, CLSTN3, SNRPCP9, SMC5, NIBAN2, SRRM1P1, MRPL46, AC016722.3, RHOQ, USP24, RN7SL741P, IL5RA, SRP72P2, ABL2, AC044849.1, LINC01229, IGHVIII-82, PSMB4, EAF2, FXYD2, ENSG00000271115,
SMARCAD1, HNF4A-AS1, CCDC59, ENSG00000124224, SF3B2, RAB11B, ASS1P11, ENSG00000248537, MRPL1, CMC2, PRPF40A, NUP214, RPP14, ENSG00000259003, CTHRC1, CATIP-AS2, AC025575.1, C10orf88B, NUP93, ENSG00000227028, TLR12P, CPNE2, ENSG00000237092, EIF2S3, WDR70,
GEMIN5, SP140, DDX19B, SLC25A33, ENSG00000236850, AL353622.2, LOC102546299, MAD1L1, ENSG00000238018, SPIN1, ITSN1, BMS1P10, LINC01425, ENSG00000230138, PTPN23, RPL3, KRTAP5-3, RPL37A-DT, CHSY1, PAFAH2, KANSL3, AC055758.1, LOC124904983, CDC5L, GRIP2,
JTBP1, ZNF662, ACD, IPPK, GNG4, LINC03146, LILRB4, AC087222.1, AL033504.1, LOC124900245, SNRPCP7, ENSG00000259953, TNFRSF17, LNCATV, MIR6509, LINC01844, ALDH3A2, TMEM244, RBP1, GSE1, CAMTA2, CUZD1, TRAF3IP2-AS1, ENSG00000269188, OR3B1P,
MIR4804, CUL1, BBOX1, ENSG00000273812, GBP4, PLAAT2, USP48, CARNMT1, CCR5AS, TMEM277P, CNDP2, ENSG00000259405, TVP23B, OAS3, CHAC1, POU2AF3, RGL1, XIAP, ICE2, PCBP1-AS1, MEF2C, CATSPERE, EMC1-AS1, INO80B, AC074237.1,
MIR4475, AC005104.1, DESI1, RPL18, RNA5SP223, ENSG00000253257, CCDC163, RNU6-925P, KCTD20, HECTD1, NEO1, AC092924.1, KRABD3, ENSG00000234352, CDC42SE2, SLC13A4, KATNIP, PPM1A, HAVCR2, PLAAT4, PCDH7, CTNNA3, ENSG00000253237, ENSG00000245750, SNORD114-1,
ATXN2L, RN7SKP260, WDR45B, ENSG00000219491, SZRD1, RNU6-1301P, MT-TL2, AP000781.1, ENSG00000258469, PTPRQ, SPATA4, ELP1, CTSC, VCP, C3AR1, AC100863.1, HSPH1, LINC01162, RPS3P7, PARP14, RN7SKP13, NHERF2, ENSG00000216621, SNORC, EPB41L3,
SLC16A14, FOXN3, ENSG00000213673, BCAT1, HACL2, MTHFD2, AP000317.1, BCL6, PFDN1, ENSG00000251234, TEC, PTPN23-DT, TMEM106B, EMP1, KCNE3, KMT5C, GPR146, AC027045.2, UBE2S, LINC02909, AL023581.1, PARP16, RNU1-55P, RAB13, PROSER3,
SLC9A1, SCIMP, MRTFA, RNU5A-8P, ENSG00000279356, CCM2, BNIP3P15, CHILL1, C4orf36, EGFLAM-AS1, ADAM9, ANO10, ENSG00000243828, ENSG00000254730, ENSG00000283147, ENSG00000230918, GLRX3, RN7SL698P, IFRD1, ADCY5, ETFDH, G2E3, TMEM222, AFF3, ENSG00000267797,
ENSG00000267002, NPHP4, MYO5B, RNU6ATAC12P, TNS3, TIMM44, ENSG00000219627, ENSG00000219669, ENSG00000263963, C4orf46, G2E3-AS1, RPL12P12, MSLNL, CLPB, CRAMP1, ILF3-DT, ENSG00000230958, HMGB1, RNU7-200P, LDLRAD4, AC019130.1, AC245014.3, RABEPK, ERBB4, TUBBP9,
ZNF581, DYNC2LI1, ENSG00000273736, ENSG00000226209, ENSG00000233292, LMBRD1, LIFR, FSTL4, SLC35A4, ENSG00000237945, LOC105369908, CCDC196, LRRC23, LOC107984948, CAMK1D, TRMT10A, DPY19L2, CYCS, RTP3, ITPKC, TGIF1, IL21, SHANK2, AC026124.2, CDC42SE1,
MT-CYB, VPS41, TSGA10, AC136443.3, KCTD6, RN7SL820P, ZNF892, LINC03111, ZBTB37, SLC11A2, MTND4LP1, ENSG00000248245, RNF103-CHMP3, IL1R2, MIR187, PRR29, CSDE1, THOC1, AC009686.1, ENSG00000200832, TIGD7, LOC100420430, ZEB2-AS1, CRYGGP, AC006116.5,
STK40, SPHK2, LOC101927143, MIR6876, ENSG00000267591, ITGB6, RN7SKP110, ENSG00000261553, LINC03033, CCDC192, KBTBD4, SLC7A6OS, CPED1, DPM1, FZR1, ENSG00000276208, RAI1, NCOA1, ITM2C, ENSG00000271486, AC015722.1, FBLN1, SLC6A6, FAT1P1, HDHD5,
LOC124901508, ENSG00000266304, DIAPH3, WBP11P1, PRMT8, IRF2, TMEM234, RTBDN, ATXN1L, OSBPL7, BORCS5, NUP153, AL157762.1, PNLIPRP3, ACTA2, ZXDA, NUDT9, CEBPB-AS1, AC093152.1, UBQLN1, PTPRC, AP3M1, SECISBP2, ENSG00000250900, ENSG00000249673,
CCDC91, TMEM63C, S100A2, CZIB-DT, ENSG00000270761, PSMA8, ENSG00000214035, PTPRM, KIF13A, CCT6A, KDM6B, MCM4, RNU6-885P, ENSG00000255921, UBE2V1P10, ENSG00000278428, KANSL1L, LMTK2, FREM1, AGR2, ANKRD13D, MIR651, ARHGEF9, AL596451.1, ARHGAP31-AS1,
ENSG00000279074, MTND3P6, LOC105374971, AP000254.2, ENSG00000214900, TPRXL, SUN3, APOBR, PPP5D1P, LOC105377603, LINC01837, LRRFIP2, MACF1, RIPK2, ENSG00000273015, H2AC14, ARPC1BP1, NEK3, AC080013.4, ENSG00000280449, RN7SL692P, NLRC4, ENSG00000249017, DSCR8, ZBTB10,
ENSG00000237646, PTTG1IP, FILIP1L, ESRP1, REV3L, AL355076.2, TBC1D10A, TMSB4X, ENSG00000240790, DFFA, AC092944.1, ENSG00000239899, ENSG00000218965, AC091151.1, MIPOL1, AC013731.1, LOC124900192, SYCP1, MIR4435-2HG, OR2L13, PDE4A, TCAIM, BICRAL
